Calliophis bivirgatus: curated Gene Ontology annotations
Source: UniProt-GOA
Evidence codes: EXP inferred from experiment; ISS sequence or structural similarity

extracellular region (cellular component, GO:0005576)
- P24742 (Maticotoxin A): located in, EXP PMID:2048137
- P0DL82 (Delta-elapitoxin-Cb1a): located in, EXP PMID:27763551

mitochondrial inner membrane (cellular component, GO:0005743)
- MT-CYB (Cytochrome b): located in, ISS
